Curated gene-disease associations, DisGeNET
Organism: Homo sapiens

Xeroderma Pigmentosum, Complementation Group D: ERCC2
Xeroderma pigmentosum, group A: XPA
Xeroderma pigmentosum, group B: ERCC3
Xeroderma pigmentosum, group F: ERCC4
Xeroderma pigmentosum, group G: ERCC5
Xeroderma pigmentosum, variant form: POLH
Xeroderma pigmentosum, variant type: POLH
Xerotic keratitis: RBP4
Xp21 Contiguous Gene Deletion Syndrome: NR0B1
Xq25 DUPLICATION SYNDROME: STAG2
Xq25 TRIPLICATION SYNDROME: STAG2
YOU-HOOVER-FONG SYNDROME: TELO2
YUAN-HAREL-LUPSKI SYNDROME: RAI1
Yao syndrome: NOD2
Yemenite deaf-blind hypopigmentation syndrome: SOX10
Yorifuji Okuno syndrome: GATA6
Young Simpson syndrome: KAT6B
Yunis Varon syndrome: FIG4, VAC14
ZAP70 deficiency: ZAP70
ZIMMERMANN-LABAND SYNDROME 1: KCNH1
ZIMMERMANN-LABAND SYNDROME 2: ATP6V1B2
Zebra body myopathy: ACTA1
Zhu-Tokita-Takenouchi-Kim syndrome: SON
Zimmerman Laband syndrome: ATP6V1B2, KCNH1, KCNN3
Zinc Deficiency, Neonatal, due to Low Breast Milk Zinc: SLC30A2
Zlotogora-Ogur syndrome: NECTIN1
Zunich neuroectodermal syndrome: PIGL
alcohol sensitivity: FLG, UCP2, XRCC5
alpha 1-Antitrypsin Deficiency: SERPINA1
alpha, alpha-Trehalase deficiency: TREH
alpha-2-Macroglobulin Deficiency: A2M
alpha-Fetoprotein Deficiency: AFP
alpha-L-Iduronidase Deficiency: IDUA
alpha-Mannosidosis: MAN2B1, MAN2C1
alpha-Thalassemia: HBA1, HBA2, HBB
beta-Galactosidase Deficiency: GLB1
beta-Mannosidosis: MANBA
biotin-[acetyl-CoA-carboxylase] ligase activity: PREPL
dopamine beta hydroxylase deficiency: DBH
epilepsy and migraine: ATP1A2, CACNA1A
